# negative regulation of receptor binding

Organism: Bos taurus
Source: Gene Ontology annotations
Aspect: biological process
Evidence codes: ISS sequence or structural similarity

Any process that stops, prevents or reduces the frequency, rate or extent of a protein or other molecule binding to a receptor.

Genes annotated directly (1):
- PTPRF (protein tyrosine phosphatase receptor type F): involved in, ISS

Identifier: GO:1900121
Synonyms: down regulation of receptor binding; down-regulation of receptor binding; downregulation of receptor binding
Parent terms: is a negative regulation of protein binding; is a regulation of receptor binding
